Organism: Homo sapiens
Source: Enrichr library HuBMAP ASCTplusB augmented 2022
Set type: marker genes of a cell type
Resource: https://hubmapconsortium.github.io/ccf-asct-reporter/

Genes (101):
- MAFB (MAF bZIP transcription factor B)
- HEPH (hephaestin)
- ERG (ETS transcription factor ERG)
- FRY (FRY microtubule binding protein)
- PODN (podocan)
- TMEM100 (transmembrane protein 100)
- DLL4 (delta like canonical Notch ligand 4)
- MEDAG (mesenteric estrogen dependent adipogenesis)
- CD34 (CD34 molecule)
- ROBO2 (roundabout guidance receptor 2)
- CD93 (CD93 molecule)
- KIT (KIT proto-oncogene, receptor tyrosine kinase)
- RUNX1T1 (RUNX1 partner transcriptional co-repressor 1)
- TEK (TEK receptor tyrosine kinase)
- KDR (kinase insert domain receptor)
- ALPL (alkaline phosphatase, biomineralization associated)
- COL14A1 (collagen type XIV alpha 1 chain)
- RCAN2 (regulator of calcineurin 2)
- CNTN4 (contactin 4)
- BEND5 (BEN domain containing 5)
- SPARCL1 (SPARC like 1)
- CPA3 (carboxypeptidase A3)
- NOTCH4 (notch receptor 4)
- C1QTNF5 (C1q and TNF related 5)
- EDNRB (endothelin receptor type B)
- CDH11 (cadherin 11)
- DAAM2 (dishevelled associated activator of morphogenesis 2)
- LDB2 (LIM domain binding 2)
- COL1A2 (collagen type I alpha 2 chain)
- RARRES2 (retinoic acid receptor responder 2)
- C7 (complement C7)
- ITGA8 (integrin subunit alpha 8)
- PDGFRB (platelet derived growth factor receptor beta)
- CACNA1C (calcium voltage-gated channel subunit alpha1 C)
- PNMA8B (PNMA family member 8B)
- ITGA9 (integrin subunit alpha 9)
- FMOD (fibromodulin)
- PLPPR4 (phospholipid phosphatase related 4)
- IRAG1 (inositol 1,4,5-triphosphate receptor associated 1)
- MXRA5 (matrix remodeling associated 5)
- SCN7A (sodium voltage-gated channel alpha subunit 7)
- SLIT2 (slit guidance ligand 2)
- GPC3 (glypican 3)
- ACVRL1 (activin A receptor like type 1)
- IGF1 (insulin like growth factor 1)
- TBX5 (T-box transcription factor 5)
- TMEM108 (transmembrane protein 108)
- TRIL (TLR4 interactor with leucine rich repeats)
- POSTN (periostin)
- ARHGAP20 (Rho GTPase activating protein 20)
- ADAMTSL2 (ADAMTS like 2)
- CLEC3B (C-type lectin domain family 3 member B)
- ARMCX2 (armadillo repeat containing X-linked 2)
- GNA14 (G protein subunit alpha 14)
- EGFL6 (EGF like domain multiple 6)
- SULF1 (sulfatase 1)
- ADGRL4 (adhesion G protein-coupled receptor L4)
- ANGPTL2 (angiopoietin like 2)
- ELN (elastin)
- ROBO4 (roundabout guidance receptor 4)
- SERP2 (stress associated endoplasmic reticulum protein family member 2)
- ZNF521 (zinc finger protein 521)
- SHROOM4 (shroom family member 4)
- DNALI1 (dynein axonemal light intermediate chain 1)
- BGN (biglycan)
- DCN (decorin)
- PDGFRA (platelet derived growth factor receptor alpha)
- CLEC14A (C-type lectin domain containing 14A)
- AFF3 (ALF transcription elongation factor 3)
- LYVE1 (lymphatic vessel endothelial hyaluronan receptor 1)
- FMO2 (flavin containing dimethylaniline monoxygenase 2)
- FGF9 (fibroblast growth factor 9)
- C1QTNF7 (C1q and TNF related 7)
- APCDD1 (APC down-regulated 1)
- ENPP2 (ectonucleotide pyrophosphatase/phosphodiesterase 2)
- SEMA6D (semaphorin 6D)
- CYYR1 (cysteine and tyrosine rich 1)
- RASL12 (RAS like family 12)
- RPS6KA2 (ribosomal protein S6 kinase A2)
- PRRX1 (paired related homeobox 1)
- SFRP2 (secreted frizzled related protein 2)
- RAI2 (retinoic acid induced 2)
- FRZB (frizzled related protein)
- WNT2 (Wnt family member 2)
- AEBP1 (AE binding protein 1)
- EFS (embryonal Fyn-associated substrate)
- SGIP1 (SH3GL interacting endocytic adaptor 1)
- A2M (alpha-2-macroglobulin)
- VWF (von Willebrand factor)
- RHOJ (ras homolog family member J)
- AQP1 (aquaporin 1 (Colton blood group))
- ACE (angiotensin I converting enzyme)
- DKK2 (dickkopf Wnt signaling pathway inhibitor 2)
- DACH1 (dachshund family transcription factor 1)
- PDZRN3 (PDZ domain containing ring finger 3)
- CXCL12 (C-X-C motif chemokine ligand 12)
- FLT1 (fms related receptor tyrosine kinase 1)
- GAS7 (growth arrest specific 7)
- ADH1B (alcohol dehydrogenase 1B (class I), beta polypeptide)
- SPON1 (spondin 1)
- TAMALIN (trafficking regulator and scaffold protein tamalin)

Set: Adult Endothelial Progenitor cell - Respiratory System
